Organism: Homo sapiens
Source: DSigDB
Evidence: ChEMBL activity

Targets (3):
- CYP2C9 (cytochrome P450 family 2 subfamily C member 9)
- CYP1A2 (cytochrome P450 family 1 subfamily A member 2)
- CYP3A4 (cytochrome P450 family 3 subfamily A member 4): Potency 3981.1 nM; Potency 15848.9 nM; AC50 3981.07 nM

Compound: isoniazid
